# ZNF428 (zinc finger protein 428)

Organism: Homo sapiens
Source: ChEA3 tissue library, breast
Content: genes co-expressed with the factor in samples of this tissue

Co-expressed genes (300):
MMACHC, TRAPPC2L, HMGN1P38, RPS7P11, CAPN12, C1orf56, IL18BP, OLFM3, NSUN5P2, CETN3, GCC1, RPL27A, POLR2E, RP11-367E12.4, RPS27A, HMGN1P20, PTCD1, RNASEH2C, EMC3-AS1, RP11-542C16.2, NACA4P, UBE2J2, TMEM120A, RP11-163E9.1, PRICKLE4,
RPS3, HYPK, ATP5MG, TSEN34, SNRPF, ATP5MC3, MXD3, CLIC2, RP11-529J17.3, GATC, ABT1, ZC3H15, LRRC75A, PCLAF, LSMEM2, RPRM, PRMT2, UQCC5, RP4-777O23.3, RP11-397E7.2, C15orf61, AFG3L2P1, SRP14, NUDT17, DAQB-143M3.10,
GTF2IRD1P1, NOX1, MGMT, NUP93, RPL12P42, PHLDA2, RAD9A, MPRIPP1, RPL23AP57, SPOUT1, ATP5MJ, RP11-603J24.9, STAG3L1, B3GNT4, RPS27L, EEF1AKMT1, FMC1, RPS14, TMEM223, TMA7, PSMC1, RPAIN, RNASEK-C17orf49, TMEM161A, RPUSD2,
FOXP3, NSUN5, CASKIN1, TBCA, C1orf35, RHOXF2, JTB, PMS2P7, CTRL, IAH1, P2RX5-TAX1BP3, RSPH9, TRMT112, PRMT1, RPS24P8, CLUL1, UBE2I, LHX1, RBM8A, STAG3L2, TBC1D7, SNRPG, CHCHD3P3, THG1L, LENG1,
HDDC3, DNAJC30, ETFA, HMGB1P5, TMEM134, SNRPD3, PSMC1P10, ECI1, RSBN1L, SNRPD1, PSMD9, HMGB1, AP1M1, SYNJ2BP-COX16, PTPN1, RP3-466I7.1, RP11-36C20.1, MORF4L1, JMJD8, RP11-434D12.1, CCDC25, ATP5F1E, RPLP1, SDAD1P4, SLC30A3,
ANP32B, SOX12, GPR37L1, RNF187, RCCD1, CHMP4B, FGFBP3, RBM17, KCNK15, FKBP11, RPL36A, ELAVL1, RPS28, RP1-66C13.4, TMEM258, PMFBP1, DRC12, MOB4, CTC-260F20.3, MRPS12, TRAV30, COX5B, EMILIN3, ASCL2, VARS2,
PURA, KHSRP, RPL23AP31, PIGM, EPM2AIP1, RPL12P16, ENY2, RP11-178C3.6, TMEM11, ANAPC11, GRIN3B, DNAAF10, MIF4GD, DAZAP1, HMGN1P26, EIF3CL, RRP7A, MRPS18B, CBX3, CTDP1, PEAK3, ZNF555, BMS1P8, DUSP8P2, IMP3P1,
AC068831.12, TOMM7, POM121L10P, OR7A18P, CTD-2555K7.3, FGFR3P1, RP5-998G20.1, TIMM13, IZUMO1R, RPSAP34, RP11-345P4.11, RP11-20P5.2, C10orf62, SHC1P1, SETD6, R3HDM4, U51561.1, DPEP3, MTND2P17, NYX, AC114814.2, KRT8P19, GAPDHP45, DMRTB1, ACNATP,
CICP7, NPAP1P6, RP4-562J12.1, OR51S1, EMG1, EIF5AL1, ZBTB7A, NUS1P3, ACTL7B, AC093166.2, MRPS21P2, ARPC4, RP1-159M24.1, TMEM17, RPSAP66, OR2P1P, EPC1, MTCH2, AC138035.3, CLRN2, SPMAP1, GYG1P1, IL17B, ADAMTSL1, IGFLR1,
AC002523.1, OR10H1, TIMM8B, RP11-574K11.31, MARK2P17, EGFL8, BLOC1S2, OR4A4P, GNAT1, ECM1P2, DBF4P1, AC097523.1, CTD-2192J16.22, GPR83, PHOX2B, UGT2A2, CAPZA3, LY6L, CDT1, VPS26BP1, NPRL3, RP1-169K13.3, OR4B1, FGF6, SLC4A9,
CBX6, PTPMT1, KRT74, DOC2A, CDNF, AC007192.4, CH507-236L23.5, GGTA2P, IFNA10, FDX2, RP11-963H1.1, DRD3, RP11-548K12.7, AC062016.2, OR2L1P, PTRHD1, UBBP3, RPL34P29, LRRC74B, PET100, ZNF576, RP11-351O2.2, DMC1, SERPINA2, AC006130.4,
TBL1X, PLPP4, UPF3AP2, TAAR2, GLTPD2, TRIM59, OR4G4P, RP11-570J4.2, FATE1, RP1-308E4.1, POU5F1P6, POMP, DDTL, MVK, FAM133DP, SFXN4, AC104131.1, COX19, GLUD1P3, AC111200.7, RP11-344N17.6, BCAR1P2, RPL23AP38, VPS72, GID8
